Set: Nevoid basal cell carcinoma syndrome
Species: Homo sapiens
Database: Enrichr library Rare Diseases GeneRIF Gene Lists
Set type: genes associated with a disease
Resource: https://www.ncbi.nlm.nih.gov/gene/about-generif

Genes (32):
BIRC5, SUFU, SMO, TP63, SUMO2, CCND1, IHH, SUMO3, WNT9B, MIA, SPARC, TERT, PTCH1, BTG2, BCL2, PTCH2, SHH, SMARCB1, NME1, GLI1, BOC, HHIP, DICER1, CTNNBIP1, MKI67,
SMARCA4, SYK, ROR2, PDPN, CCNB1, ALDH1A1, TP53
